Organism: Homo sapiens
Source: miEAA, Cellular miRNAome Highly expressed mature

microRNAs (7):
hsa-miR-101-3p, hsa-miR-181a-5p, hsa-miR-19b-3p, hsa-miR-30a-5p, hsa-miR-486-5p, hsa-miR-92a-3p, hsa-miR-92b-3p

microRNA set: Highly expressed in Neuroepithelial stem cell
